BL351 (HELLS)
Homo sapiens, Harmonizome dataset NURSA Protein Complexes

Set type: protein complex
Association: protein-protein complex associations by identification of protein in complex recovered using IP-MS
Measurement: protein complex by immuno-precipitation followed by mass spectrometry

Genes (138):
- DYNLL2 (dynein light chain LC8-type 2)
- ROCK2 (Rho associated coiled-coil containing protein kinase 2)
- PARP1 (poly(ADP-ribose) polymerase 1)
- LMNA (lamin A/C)
- TOP2A (DNA topoisomerase II alpha)
- POLR1A (RNA polymerase I subunit A)
- HSPA1L (heat shock protein family A (Hsp70) member 1 like)
- SATB2 (SATB homeobox 2)
- SRSF4 (serine and arginine rich splicing factor 4)
- CCT4 (chaperonin containing TCP1 subunit 4)
- HSPA1B (heat shock protein family A (Hsp70) member 1B)
- TUBA1B (tubulin alpha 1b)
- TRIM21 (tripartite motif containing 21)
- DSP (desmoplakin)
- SNRPE (small nuclear ribonucleoprotein polypeptide E)
- EEF1A1 (eukaryotic translation elongation factor 1 alpha 1)
- XPO4 (exportin 4)
- SPATA16 (spermatogenesis associated 16)
- CDK5RAP2 (CDK5 regulatory subunit associated protein 2)
- C3 (complement C3)
- CDK11A (cyclin dependent kinase 11A)
- RFC5 (replication factor C subunit 5)
- SCRT1 (scratch family transcriptional repressor 1)
- RSBN1L (round spermatid basic protein 1 like)
- CDC23 (cell division cycle 23)
- XRCC5 (X-ray repair cross complementing 5)
- TOP2B (DNA topoisomerase II beta)
- OSBPL6 (oxysterol binding protein like 6)
- RFC3 (replication factor C subunit 3)
- HNRNPR (heterogeneous nuclear ribonucleoprotein R)
- IGFBP3 (insulin like growth factor binding protein 3)
- TANC2 (tetratricopeptide repeat, ankyrin repeat and coiled-coil containing 2)
- HNRNPU (heterogeneous nuclear ribonucleoprotein U)
- DEK (DEK proto-oncogene)
- PKD1 (polycystin 1, transient receptor potential channel interacting)
- RBBP5 (RB binding protein 5, histone lysine methyltransferase complex subunit)
- HUWE1 (HECT, UBA and WWE domain containing E3 ubiquitin protein ligase 1)
- ZNHIT3 (zinc finger HIT-type containing 3)
- GTF2I (general transcription factor IIi)
- SNRPF (small nuclear ribonucleoprotein polypeptide F)
- QKI (QKI, KH domain containing RNA binding)
- C4B (complement C4B (Chido/Rodgers blood group))
- ZMYM3 (zinc finger MYM-type containing 3)
- KDM1A (lysine demethylase 1A)
- TARDBP (TAR DNA binding protein)
- CD2BP2 (CD2 cytoplasmic tail binding protein 2)
- MEGF8 (multiple EGF like domains 8)
- NUMA1 (nuclear mitotic apparatus protein 1)
- RELA (RELA proto-oncogene, NF-kB subunit)
- GTF3C3 (general transcription factor IIIC subunit 3)
- NOTCH2 (notch receptor 2)
- RPLP0 (ribosomal protein lateral stalk subunit P0)
- ANAPC7 (anaphase promoting complex subunit 7)
- CDC5L (cell division cycle 5 like)
- PCBP1 (poly(rC) binding protein 1)
- CDC16 (cell division cycle 16)
- MCM4 (minichromosome maintenance complex component 4)
- GCN1 (GCN1 activator of EIF2AK4)
- VAV2 (vav guanine nucleotide exchange factor 2)
- REV1 (REV1 DNA directed polymerase)
- MSH2 (mutS homolog 2)
- RPS14 (ribosomal protein S14)
- HSPH1 (heat shock protein family H (Hsp110) member 1)
- HSPA5 (heat shock protein family A (Hsp70) member 5)
- PFKP (phosphofructokinase, platelet)
- PRPF19 (pre-mRNA processing factor 19)
- CEP55 (centrosomal protein 55)
- RIF1 (replication timing regulatory factor 1)
- RUVBL2 (RuvB like AAA ATPase 2)
- TACC3 (transforming acidic coiled-coil containing protein 3)
- MATR3 (matrin 3)
- POLR1E (RNA polymerase I subunit E)
- NCOA6 (nuclear receptor coactivator 6)
- RUVBL1 (RuvB like AAA ATPase 1)
- UBQLN1 (ubiquilin 1)
- MRE11 (MRE11 double strand break repair nuclease)
- NFKB2 (nuclear factor kappa B subunit 2)
- PCNT (pericentrin)
- ARID1B (AT-rich interaction domain 1B)
- GORAB (golgin, RAB6 interacting)
- TOP3A (DNA topoisomerase III alpha)
- HDAC1 (histone deacetylase 1)
- EIF4ENIF1 (eukaryotic translation initiation factor 4E nuclear import factor 1)
- ELAVL1 (ELAV like RNA binding protein 1)
- MDM4 (MDM4 regulator of p53)
- HCFC1 (host cell factor C1)
- TF (transferrin)
- HNRNPM (heterogeneous nuclear ribonucleoprotein M)
- HSPA6 (heat shock protein family A (Hsp70) member 6)
- PSMD3 (proteasome 26S subunit, non-ATPase 3)
- MED20 (mediator complex subunit 20)
- KIF2C (kinesin family member 2C)
- RAD50 (RAD50 double strand break repair protein)
- EEF1D (eukaryotic translation elongation factor 1 delta)
- TNPO2 (transportin 2)
- GNL3 (G protein nucleolar 3)
- DDX5 (DEAD-box helicase 5)
- H2BC10 (H2B clustered histone 10)
- MAML1 (mastermind like transcriptional coactivator 1)
- MKI67 (marker of proliferation Ki-67)
- ANAPC1 (anaphase promoting complex subunit 1)
- HELLS (helicase, lymphoid specific)
- ZSWIM8 (zinc finger SWIM-type containing 8)
- HSPB1 (heat shock protein family B (small) member 1)
- UBQLN4 (ubiquilin 4)
- H2AC8 (H2A clustered histone 8)
- PFKL (phosphofructokinase, liver type)
- U2AF1 (U2 small nuclear RNA auxiliary factor 1)
- FHL3 (four and a half LIM domains 3)
- NES (nestin)
- NUFIP1 (nuclear FMR1 interacting protein 1)
- RPL11 (ribosomal protein L11)
- MAP4K1 (mitogen-activated protein kinase kinase kinase kinase 1)
- TCOF1 (treacle ribosome biogenesis factor 1)
- RPS8 (ribosomal protein S8)
- TUBB (tubulin beta class I)
- NMNAT1 (nicotinamide nucleotide adenylyltransferase 1)
- HSPA8 (heat shock protein family A (Hsp70) member 8)
- HSP90AB1 (heat shock protein 90 alpha family class B member 1)
- ACTC1 (actin alpha cardiac muscle 1)
- ZNF639 (zinc finger protein 639)
- PTBP1 (polypyrimidine tract binding protein 1)
- PLEKHH1 (pleckstrin homology, MyTH4 and FERM domain containing H1)
- PSMA5 (proteasome 20S subunit alpha 5)
- DNAH7 (dynein axonemal heavy chain 7)
- HSPD1 (heat shock protein family D (Hsp60) member 1)
- YBX1 (Y-box binding protein 1)
- CDC42BPA (CDC42 binding protein kinase alpha)
- GTF3C4 (general transcription factor IIIC subunit 4)
- KPNB1 (karyopherin subunit beta 1)
- EFTUD2 (elongation factor Tu GTP binding domain containing 2)
- PAXIP1 (PAX interacting protein 1)
- RAD9A (RAD9 checkpoint clamp component A)
- LIG3 (DNA ligase 3)
- FBLN1 (fibulin 1)
- SNRNP200 (small nuclear ribonucleoprotein U5 subunit 200)
- TUBA3E (tubulin alpha 3e)
- SNRPD3 (small nuclear ribonucleoprotein D3 polypeptide)
